Human adenovirus 71 maturation protein (gene: IVa2)
Homo sapiens, Enrichr library Virus-Host PPI P-HIPSTer 2020

Set type: human proteins that interact, or are predicted to interact, with a virus or viral protein
Resource: http://phipster.org/

Genes (40):
GRB2, BRCA1, ABCC6, ABCC9, UBC, TERF2, UBD, ESR1, SUMO1, GSK3B, TK1, ABCA6, ABCA7, STAT3, CSNK2A1, ATM, TAP1, DHX15, ABCA10, B2M, CDK2, RAD23B, ABCC11, TARS1, ABCG8,
EZR, ABCF2, ABCE1, STAT1, ABCC1, FN1, TAP2, VCP, CFTR, ABCB11, SUMO2, ABCC3, SRC, MSN, ABCA9
